# Camptodactyly of 2nd-5th fingers

Organism: Homo sapiens
Source: Human Phenotype Ontology gene annotations

The distal interphalangeal joint and/or the proximal interphalangeal joint of the second to fifth fingers cannot be extended to 180 degrees by either active or passive extension.

Genes with this phenotype in their diseases (2):
- SMOC1 (SPARC related modular calcium binding 1): microphthalmia with limb anomalies (OMIM:206920, 2/4); Microphthalmia with limb anomalies (ORPHA:1106, frequent)
- SCARF2 (scavenger receptor class F member 2): van den Ende-Gupta syndrome (OMIM:600920, 4/4)

Identifier: HP:0001215
Parent terms: is a Camptodactyly of finger
